# MP:0004938 dilated vasculature

Organism: Mus musculus
Source: Enrichr library MGI Mammalian Phenotype 2017
Set type: genes associated with a phenotype

Genes (18):
Ncoa6, Pnpla6, Commd9, Parva, Tcf7l1, Cdsn, G6pdx, Cyp2e1, Acvrl1, Runx1, Vcl, Amot, Tie1, Pdlim7, Mlst8, Reck, Tsc2, Krit1
